demethylation
Xenopus laevis, Gene Ontology annotations

The process of removing one or more methyl groups from a molecule.

Identifier: GO:0070988
Parent terms: is a metabolic process
Aspect: biological process
Evidence codes: IEA electronic annotation

Genes annotated directly (3):
- alkbh4.L (alkB homolog 4, lysine demethylase L homeolog): acts upstream of or within, IEA
- kdm3b.L (lysine (K)-specific demethylase 3B L homeolog): acts upstream of or within, IEA
- kdm3b.S (lysine (K)-specific demethylase 3B S homeolog): acts upstream of or within, IEA
